# CTD-2561J22.5

Organism: Homo sapiens
Source: miEAA, NPInter mature

microRNAs (9):
- hsa-miR-1298-5p
- hsa-miR-186-3p
- hsa-miR-205-5p
- hsa-miR-224-5p
- hsa-miR-335-3p
- hsa-miR-340-5p
- hsa-miR-409-5p
- hsa-miR-410-3p
- hsa-miR-9-5p
